resistance to chemicals: increased (methotrexate)
Saccharomyces cerevisiae S288C, Saccharomyces Genome Database phenotype annotations

Parent terms: is a resistance to chemicals: increased

Genes whose perturbation gives this phenotype (15):
- HMS1 (Hms1p): overexpression, classical genetics PMID:24124444
- NSG2 (Nsg2p): reduction of function, systematic mutation set PMID:34663920
- CPA1 (carbamoyl-phosphate synthase (glutamine-hydrolyzing) CPA1): overexpression, classical genetics PMID:24124444
- CHO1 (CDP-diacylglycerol-serine O-phosphatidyltransferase): reduction of function, systematic mutation set PMID:34663920
- RIM11 (serine/threonine protein kinase RIM11): null, heterozygous diploid, growth in liquid medium PMID:23531409
- NBP2 (adaptor protein NBP2): null, heterozygous diploid, growth in liquid medium PMID:23531409
- RPB2 (DNA-directed RNA polymerase II core subunit RPB2): reduction of function, systematic mutation set PMID:34663920
- RPL19B (60S ribosomal protein eL19 RPL19B): reduction of function, systematic mutation set PMID:34663920
- SEC21 (coatomer subunit gamma): gain of function, classical genetics PMID:28235825
- HAM1 (nucleoside triphosphate pyrophosphohydrolase HAM1): overexpression, classical genetics PMID:24124444
- BIM1 (microtubule-binding protein BIM1): reduction of function, systematic mutation set PMID:34663920
- RPA49 (DNA-directed RNA polymerase I subunit RPA49): reduction of function, systematic mutation set PMID:34663920
- RPS14A (40S ribosomal protein uS11 RPS14A): reduction of function, systematic mutation set PMID:34663920
- DFR1 (dihydrofolate reductase): overexpression, classical genetics PMID:2827121
- GPD1 (glycerol-3-phosphate dehydrogenase (NAD(+)) GPD1): null, heterozygous diploid, growth in liquid medium PMID:23531409
